# chylomicron remodeling

Organism: Canis lupus familiaris
Source: Gene Ontology annotations
Aspect: biological process
Evidence codes: IEA electronic annotation

The acquisition, loss or modification of a protein or lipid within a chylomicron, including the hydrolysis of triglyceride by lipoprotein lipase and the subsequent loss of free fatty acid.

Genes annotated directly (3):
- APOA4 (apolipoprotein A4): involved in, IEA
- APOC2 (apolipoprotein C2): involved in, IEA
- APOH (apolipoprotein H): involved in, IEA

Identifier: GO:0034371
Synonyms: chylomicron remodelling
Parent terms: is a triglyceride-rich lipoprotein particle remodeling
